Transcription factor: Esrrg (estrogen-related receptor gamma) (part 2 of 2)
Species: Mus musculus
Database: UniBind robust binding sites
Method: ChIP-seq peaks with a well-placed motif match, within 1000 bases of a transcription start site; from most of the collection's experiments

Genes with a site, most supported first, continued:
Zfp65, ENSMUSG00000098227, Ice1, Slc6a19os, Slc12a7, Pdcd6, Lrrc14b, ENSMUSG00000112964, Ell2, ENSMUSG00000114125, Slf1, 2210408I21Rik, Lysmd3, Mef2c, Rasa1, Gm29540, Ckmt2, Msh3, Dhfr, Tent2, Arsb, Gm47210, Lhfpl2, Gm48287, Tbca,
Zbed3, F2rl1, ENSMUSG00000113379, Hmgcr, Gcnt4, Enc1, Tmem171, Tnpo1, ENSMUSG00000114414, Ptcd2, Mrps27, Ccdc125, Cd180, Mast4, Nln, Sgtb, Trappc13, Trim23, Shld3, AI197445, Gm30747, ENSMUSG00000098836, ENSMUSG00000099323, Pde4d, Map3k1,
Plpp1, Mir449c, Cdc20b, Gm49564, Snx18, Arl15, Mocs2, Mrps30, ENSMUSG00000097411, Acox2, Cfap20dc, 4930455B14Rik, Fhit, ENSMUSG00000089785, Ngly1, Oxsm, Gm2237, Rtraf, Anxa7, Usp54, Synpo2l, Sec24c, Ndst2, Plau, Vdac2,
C130012C08Rik, Polr3a, Gm47921, Hesx1, Tasor, Stimate, Dnah1, Gm49217, Sh3bp5, Dph3, Oxnad1, Timm23, Parg, Ercc6, ENSMUSG00000115523, Gm15512, Glud1, Shld2, ENSMUSG00000115050, Ero1a, 4930527F14Rik, Gm41144, ENSMUSG00000115828, Gmfb, Cgrrf1,
ENSMUSG00000061510, Lgals3, Fbxo34, Gm41148, Gm35360, Gm49303, Gm6498, Armh4, Gm37194, ENSMUSG00000115312, Eddm3b, Rnase13, Gm49076, Gm49256, Hnrnpc, Traj28, Traj27, Dad1, Abhd4, Ajuba, Psmb5, Pabpn1, Ngdn, ENSMUSG00000072492, Ap1g2,
Carmil3, Gm49117, Psme1, Emc9, Rec8, Tm9sf1, Gm49747, Gm49299, Rabggta, Dhrs1, Nop9, Nynrin, Cbln3, Khnyn, Sdr39u1, Parp4, Cpap, Pspc1, 2410022M11Rik, Zmym2, ENSMUSG00000114952, Xpo4, Gm17109, Rcbtb1, ENSMUSG00000101797,
Spata13, Kpna3, Gata4, Mtmr9, Hmbox1, Ints9, Gm48449, Esco2, Chrna2, Ppp2r2a, Ebf2, ENSMUSG00000093744, Nefl, Nefm, Stc1, Slc39a14, Itm2b, Sucla2, Gm49165, Gm49164, Tpt1, Gm4285, Gtf2f2, Gm10845, ENSMUSG00000097927,
Olfm4, Gm48930, Dach1, Gm41231, Lmo7, Ndfip2, Spry2, Tgds, Gm49179, ENSMUSG00000115835, Stk24, Dock9, Ubac2, ENSMUSG00000102112, Tmtc4, Gm4823, Oxct1, Gm2150, Ranbp3l, Prlr, ENSMUSG00000115356, Gm48996, Gm6330, Otulin, ENSMUSG00000115161,
Gm19883, Gm49284, Sema5a, Snhg18, Cpq, Laptm4b, Osr2, Cox6c, 2310043O21Rik, Emc2, Gm10373, Eny2, Nudcd1, Sybu, ENSMUSG00000095792, ENSMUSG00000115200, Has2os, Gm18094, Gm16006, Zhx1, Gm29394, Fbxo32, Gm15943, Zfp572, Gm49497,
ENSMUSG00000099295, Zfat, Trappc9, Ago2, Slc45a4, ENSMUSG00000099958, Adgrb1, ENSMUSG00000093340, Them6, Gm17189, Ly6a, Ly6g2, Rhpn1, Sack1h, Iqank1, Eppk1, Parp10, Hgh1, Hsf1, Dgat1, Fbxl6, Slc52a2, Vps28, Gpt, Mb,
Gm22107, Pvalb, Kctd17, Gga1, Lgals1, Gm10865, ENSMUSG00000116287, Ankrd54, Micall1, Pla2g6, Tmem184b, Tomm22, Gm49520, Nptxr, Cbx7, Pdgfb, Atf4, Rps19bp1, Tnrc6b, Gm49512, Adsl, 8430426J06Rik, Gm49406, Ep300, ENSMUSG00000103520,
Pmm1, Srebf2, Serhl, Pacsin2, Tspo, Sult4a1, Rtl6, Nup50, 5031439G07Rik, Ppara, Trmu, Gm49548, ENSMUSG00000086424, Cerk, Tbc1d22a, Zbed4, Trabd, 1810021B22Rik, Plxnb2, Dennd6b, Sbf1, Miox, ENSMUSG00000118456, Gxylt1, Tmem117,
Ano6, Gm49173, Gm17546, Slc38a1, Slc38a2, ENSMUSG00000087397, Hdac7, Adcy6, Fkbp11, Mcrs1, 1700120C14Rik, Larp4, ENSMUSG00000100084, Dip2b, Tmt1a, Gm5475, Smagp, Nr4a1, Krt80, Gm35853, Mir1941, Gm49500, Gm49424, Krt79, Eif4b,
Soat2, Rarg, Aaas, Gm36246, Map3k12, Tarbp2, Hoxc10, Cbx5, Hnrnpa1, Pde1b, Vasn, Coro7, Hmox2, Smim22, Glyr1, Ubn1, Eef2kmt, ENSMUSG00000087168, Pmm2, Tmem186, Carhsp1, Clec16a, Snn, Mir193b, Bfar,
Pphln1-ps1, Ntan1, ENSMUSG00000099314, Gm49517, Yars2, Top3b, Vpreb1a, Ccdc116, Ydjc, Thap7, Gm49785, ENSMUSG00000116777, Dgcr2, Gm20518, Dgcr6, Ranbp1, Trmt2a, Arvcf, Comt, Txnrd2, Dvl3, Gm16618, Ap2m1, Psmd2, Eif4g1,
Thpo, Magef1, Tmem41a, Crygs, Rfc4, ENSMUSG00000116733, St6gal1, Gm49518, A230028O05Rik, Opa1, Tmem44, ENSMUSG00000087605, Pak2, Pigx, Cep19, Tnk2, Iqcg, Rpl35a, Kalrn, E130310I04Rik, ENSMUSG00000116840, 1600019K03Rik, Kpna1, ENSMUSG00000086324, Hgd,
Adprh, ENSMUSG00000097576, B4galt4, Zbtb20, Gm9968, Ccdc191, Qtrt2, Naa50, Atp6v1a, Spice1, Phldb2, Nectin3, Cblb, Alcam, Nfkbiz, Cep97, Pcnp, Nsun3, Cadm2, Gbe1, Rbm11, Mir99ahg, ENSMUSG00000102344, E330011O21Rik, ENSMUSG00000098604,
ENSMUSG00000116993, Rwdd2b, Usp16, Cct8, B130034C11Rik, Eva1c, 4931406G06Rik, Il10rb, Rcan1, 1810053B23Rik, Dop1b, Morc3, ENSMUSG00000116927, ENSMUSG00000116947, Gm15971, Gm31641, B3galt5, Igsf5, Gm49948, Mx2, Ripk4, Prdm15, Mir6964, ENSMUSG00000116941, Arid1b,
Zdhhc14, Snx9, Synj2, Ezr, Gm33086, Gm8492, Acat2, Wtap, ENSMUSG00000085705, Afdn, Gm49903, BC002059, Gm6712, Riok2, Gm53028, Lnpep, Gm50433, Zfp229, Zfp943, Zfp942, Tnfrsf12a, Grep1, Flywch1, Gm16275, Atp6v0c,
Tbc1d24, ENSMUSG00000085185, Ntn3, Tedc2, Tsc2, Nthl1, Zfp598, Noxo1, Gfer, Rpl3l, Msrb1, Hs3st6, Uqcc4, Ube2i, Gm50367, Stub1, Rhbdl1, Rhot2, Gm16580, Atp6v0e, Bnip1, Gm17382, Bak1, Mir7214, Gm49793,
ENSMUSG00000082741, Rps10, ENSMUSG00000087387, Gm49804, ENSMUSG00000086485, Taf11, Anks1, ENSMUSG00000085846, Gm49874, ENSMUSG00000002250, ENSMUSG00000088022, ENSMUSG00000117084, ENSMUSG00000095947, Gm23887, Stk38, Srsf3, Gm16196, ENSMUSG00000117007, Gm36199, Mir7667, Gm15318, Gm50102, Gm38099, Pdxk-ps, Zfp870,
Zfp563, Zfp101, Cd320, Zbtb22, H2-K1, Ring1, Mir219a-1, Gm26940, Mir219c, Gm50336, Dxo, Whr1, Mir6972, Cfb, Snord52, ENSMUSG00000092557, Lsm2, ENSMUSG00000073415, Csnk2b, Gpank1, Aif1, Mir6975, H2-Q3, H2-Q4, ENSMUSG00000079505,
H2-Q10, Vars2, Ddr1, ENSMUSG00000093921, ENSMUSG00000092219, Mdc1, Abcf1, Gnl1, Prr3, H2-T23, ENSMUSG00000092317, H2-M3, Cenpq, Mmut, Enpp4, Clic5, Supt3, Gm9104, Spats1, Gm17080, Gm49805, Rsph9, Dlk2, Slc22a7, Srf,
Mrpl2, Klc4, Cul7, Pex6, Pex39, Bicral, Ccnd3, Tbc1d5, Sgo1, Shd, Mpnd, Hdgfl2, Plin5, Fem1a, Ptprs, Safb2, Rpl36, Catsperd, Lonp1, Ranbp3, Khsrp, Slc25a23, Crb3, Gpr108, Pja2,
Rab12, Gm36201, Tgif1, Myl12a, Gm49909, Gm49910, Gm18738, Spdyaos, Ehd3, Xdh, Spast, Slc30a6, Yipf4, Birc6, Cebpzos, Cebpz, Ndufaf7, Rmdn2, Socs5, Stpg4, Calm2, Gm26005, Gm30794, Gm28676, ENSMUSG00000117361,
1700116H05Rik, Foxn2, Mettl4, 2700099C18Rik, ENSMUSG00000092097, Gm7523, Fzd8, Rbbp8, Gm50069, ENSMUSG00000117573, Taf4b, ENSMUSG00000117530, 4933424G05Rik, Gm50035, Dsc2, Mapre2, ENSMUSG00000086287, Galnt1, Gm7701, Rmp24, Ammecr1l, Gm5969, ENSMUSG00000097363, Wdr36, Stard4,
Epb41l4a, Fam13b, Ctnna1, Gm50145, Slc23a1, ENSMUSG00000100320, Gm50405, Pura, Rell2, Fgf1, ENSMUSG00000118117, Kcnn2, ENSMUSG00000046487, Fem1c, Eif1a, Cdo1, Dtwd2, 1700065O20Rik, Dmxl1, Gm27026, Gm26959, ENSMUSG00000118153, Prrc1, Gm19519, Ndst1,
Cd74, Hmgxb3, Csnk1a1, Gm50119, ENSMUSG00000117889, Myo5b, Gm26202, Katnal2, St8sia5, ENSMUSG00000073532, Ark2n, ENSMUSG00000056682, Hsbp1l1, Slc66a2, Gm10524, Zfp516, Cndp1, ENSMUSG00000089744, Rttn, Mir6359, Mrpl21, Ighmbp2, ENSMUSG00000117739, ENSMUSG00000024869, Gm16312,
Nudt8, 4833408A19Rik, Cdk2ap2, Ssh3, Rhod, A930001C03Rik, Lrfn4, Rce1, Mir6986, Rbm4b, Brms1, Rin1, LOC132660285, Tmem151a, Rab1b, Klc2, ENSMUSG00000117710, Pacs1, Drap1, AI837181, Ap5b1, Gm50315, Fam89b, Znrd2, Gm50387,
ENSMUSG00000098865, Slc25a45, Fau, Snx15, Ppp2r5b, Mir192, Mir194-2, Map4k2, Pygm, Rasgrp2, Prdx5, Trmt112, Gpr137, Plcb3, Dnajc4, Macrod1, Cox8a, Naa40, Plaat3, Slc22a30, Slc22a6, Taf6l, Eml3, Rom1, Myrf,
Sdhaf2, Cpsf7, Tmem138, Cyb561a3, Patl1, Osbp, Gnaq, Vps13a, ENSMUSG00000046388, Rfk, Pcsk5, Gm50243, 1110059E24Rik, Abhd17b, Cemip2, Gm50136, 2410080I02Rik, Kank1, D930032P07Rik, Glis3, Plpp6, Spata6l, ENSMUSG00000100075, Gm9895, Mir101b,
Insl6, A930007I19Rik, Uhrf2, Sgms1, Atad1, Lipk, Gm22082, Hells, Sorbs1, Hoga1, Loxl4, Pyroxd2, Cpn1, Cwf19l1, Mir6405, Sema4g, Mrpl43, Twnk, Lzts2, Kazald1, Pprc1, Nfkb2, 4833438C02Rik, Psd, Trim8,
Pdcd11, Atp5mk, Gm19557, Gsto2, Xpnpep1, Add3, Mxi1, Gm10197, Gpam, ENSMUSG00000118099, Afap1l2, ENSMUSG00000087002, Hspa12a, Shtn1, Sfxn4, Prdx3, Csf2ra, Dclre1c, Fam107b, Sephs1, Optn, Nudt5, Cdc123, Upf2, Echdc3,
Celf2, Gm24340, Gm13220, Prkcq, Pfkfb3, Pter, Trdmt1, Plxdc2, Gm13330, Skida1, Mllt10, Commd3, Otud1, Etl4, Arhgap21, Acbd5, Pnpla7, Nsmf, ENSMUSG00000092845, Entpd8, Tubb4b, Rnf224, Rnf208, Ndor1, Abca2,
Paxx, Edf1, Nacc2, Qsox2, Dipk1b, Surf6, Med22, Rpl7a, Gm22879, Gm24134, Rxra, Mrps2, Ntng2, Zer1, ENSMUSG00000099041, Phyhd1, Sh3glb2, Cstad, 9330198N18Rik, Gm32316, 1700001O22Rik, Ntmt1, Ciz1, Bbln, Ptges2,
St6galnac4, St6galnac6, Ttc16, Angptl2, Ralgps1, Mvb12b, Hspa5, Ttll11, ENSMUSG00000087187, Nr6a1, Cacnb4, Pkp4, Tanc1, Wdsub1, Gm13572, Baz2b, Rbms1, Fign, ENSMUSG00000086881, Gm13592, Stk39, Cers6, Lrp2, Gad1, Gad1os,
Gpr155, ENSMUSG00000087176, ENSMUSG00000084791, Lnpk, ENSMUSG00000087205, Hoxd10, Gm14396, ENSMUSG00000104570, Mir10b, Gm28230, Hoxd4, Hoxd3, Hoxd1, ENSMUSG00000082152, Hnrnpa3, Gm24574, ENSMUSG00000089015, Pde11a, ENSMUSG00000082046, Ube2e3, Gm13684, Ptprj, Ptpmt1, ENSMUSG00000091037, Rapsn,
Psmc3, Gm13778, Slc39a13, Acp2, ENSMUSG00000086206, Pacsin3, Arfgap2, Dgkz, Large2, D930015M05Rik, Prdm11, Gm13889, Commd9, Apip, Pdhx, Cat, Gm13878, Fbxo3, 4931422A03Rik, Cd59b, Cd59a, Gm13870, Qser1, Gm13887, Them7,
BB218582, Kif18a, Bdnf, Lin7c, Lgr4, Ccdc34, Slc12a6, ENSMUSG00000096764, Gm13940, Gm13966, Zfp770, Spred1, Rasgrp1, Gm28183, Bmf, Ivd, Ccdc32, Itpka, Gm25857, Ltk, Stard9, Mapda, Lcmt2, Map1a, Gm14978,
Ell3, Serf2, Gm22953, Hypk, Serinc4, B2m, Slc27a2, ENSMUSG00000088200, Usp8, Ap4e1, Prom2, Mrps5, Zfp661, Mal, Zc3h6, Gm10762, Ttl, ENSMUSG00000087151, ENSMUSG00000087528, Sirpa, Snrpb, Nop56, Snord110, Snord57, Gm23650,
Gm23187, Mrps26, 4930473A02Rik, Oxt, Fastkd5, Ddrgk1, Dnaaf9, Adissp, ENSMUSG00000087405, Spef1, Adra1d, AU019990, Shld1, Fermt1, Gm14210, Gm36967, Jag1, Btbd3, Ism1, ENSMUSG00000085071, Ndufaf5, Esf1, Kif16b, Gm11673, Snord17,
Polr3f, Dzank1, Gm14111, Gm14114, Kiz, Gzf1, Cst8, Cst3, Abhd12, Ninl, Gm14148, Fam110a, Tcf15, Defb28, Defb19, Defb36, Pdrg1, Kif3b, Mapre1, Gm14215, Ahcy, Acss2, Gss, ENSMUSG00000085010, Uqcc1,
Nfs1, Romo1, Gm14225, Dlgap4, 4930405A21Rik, Src, Mir7685, Snhg17, Mir3474, Gm5270, Gm11453, Gdap1l1, Fitm2, ENSMUSG00000053353, ENSMUSG00000087129, Sys1, Dbndd2, Snx21, Acot8, Zswim3, Zmynd8, ENSMUSG00000085274, Ncoa3, Gm11464, Kcnb1,
1110018N20Rik, Rnf114, Snai1, ENSMUSG00000093476, Mims2, ENSMUSG00000087382, Ppp4r1l-ps, Mir6340, Npepl1, Nelfcd, Prelid3b, Mtg2, Rbbp8nl, Gid8, Dido1, ENSMUSG00000098051, Eef1a2, Rtel1, Zgpat, Arfrp1, Tcea2, Pkia, Tpd52, Pag1, Armc1,
Gm43674, Gm43672, Tnfsf10, ENSMUSG00000065361, ENSMUSG00000102505, Gpr160, Phc3, Skil, Zmat3, Kcnmb3, Zfp639, ENSMUSG00000106584, Gm7741, Mccc1, Mccc1os, Anxa5, 1810062G17Rik, Mir7009, Exosc9, Bltp1, Fat4, ENSMUSG00000086181, Hspa4l, ENSMUSG00000105258, Gm38357,
Rab33b, Gm38160, Cog6, Gm42899, Spart, Wwtr1, 1700007F19Rik, ENSMUSG00000104586, Tsc22d2, Selenot, Siah2, P2ry1, ENSMUSG00000102564, Mme, ENSMUSG00000103905, Miso1, Gmps, Tiparp, 4931440P22Rik, Mir8120, Ccnl1, Gm37305, Gm17402, ENSMUSG00000102677, Gm35584,
4921511C10Rik, Mir7010, Tmem131l, Trim2, Gm38041, Sh3d19, Etv3l, Mef2d, ENSMUSG00000092876, Mir3093, Gm3764, Mir9-1, Sema4a, Rab25, Ubqln4, Lamtor2, Arhgef2, ENSMUSG00000093390, Rusc1, Efna4, ENSMUSG00000097004, Gm55835, Atp8b2, Tpm3, Dennd4b,
Ints3, Chtop, Smcp, Tchhl1, Them4, Cgn, Mindy1, Anxa9, BC028528, Sv2a, H2bc21, H2ac20, ENSMUSG00000106431, H4c14, Gm22581, Gm42783, Cd160, 4930573H18Rik, Acp6, Gm43073, Chd1l, Gm43075, Gdap2, Wdr3, Ttf2,
Ptgfrn, Igsf3, Gm42941, Sike1, ENSMUSG00000085754, Rsbn1, Gm43256, Mov10, St7l, Capza1, Cttnbp2nl, Kcnd3, Kcnd3os, ENSMUSG00000000562, ENSMUSG00000074344, Wdr77, Atp5pb, Gm42890, Kcnc4, Slc6a17, Ahcyl1, Gstm1, Gstm4, Cyb561d1, Sars1,
ENSMUSG00000088185, Vav3, Prmt6, ENSMUSG00000105509, Dph5, A930005H10Rik, Extl2, Slc30a7, Slc72a1, ENSMUSG00000106125, Plppr4, Arhgap29, Gm43157, ENSMUSG00000057359, Mir760, ENSMUSG00000105057, Bcar3, Gm43569, Fnbp1l, Prss12, ENSMUSG00000105784, Tifa, Gm42629, Elovl6, Gm35986,
Pla2g12a, Casp6, Etnppl, Gm43522, ENSMUSG00000106069, Gm30484, Mir1895, ENSMUSG00000097911, Ppp3ca, Adh5, Eif4e, Unc5c, ENSMUSG00000089737, Kyat3, Gm42705, Lmo4, Ddah1, Spata1, Gng5, ENSMUSG00000048652, Gm43573, Ptgfr, Gm43618, Nexn, Gm11780,
Ca8, Asph, ENSMUSG00000092724, ENSMUSG00000085558, Pdp1, 1700123M08Rik, Cibar1, Gm11837, Tmem64, Mir6400, Cpne3, Wwp1, Ttpa, Fbxl4, Fut9, Rragd, Gm11943, Pnrc1, Akirin2, Cfap206, C9orf72, ENSMUSG00000084828, Aqp7, Aqp3, Ube2r2,
ENSMUSG00000082186, Sigmar1, Dnajb5, Pigo, Rusc2, Ccdc107, Rmrp, Arhgef39, Msmp, Spag8, ENSMUSG00000083417, Rnf38, 5730488B01Rik, Zcchc7, Zbtb5, Frmpd1, Dcaf10, Nans, Trim14, Gm16731, Msantd3, Zfp189, Mrpl50, Lexis1, Tmem38b,
Actl7b, Tmem245, Ptpn3, Lpar1, Ptgr1, Ptbp3, E130308A19Rik, Prpf4, Cdc26, Hdhd3, Kif12, Tmem268, Gm11214, Tle1, C630043F03Rik, ENSMUSG00000110373, Frem1, Gm11185, Sh3gl2, Dennd4c, Hacd4, Ifna13, Ifna4, Plaa, ENSMUSG00000084624,
Hook1, 9530080O11Rik, Itgb3bp, ENSMUSG00000086385, E130102H24Rik, Dnajc6, Gm12710, Mier1, Dnai4, Usp24, Bsnd, ENSMUSG00000086172, Dhcr24, Dio1, Zyg11a, Btf3l4, Txndc12, Ttc39a, Ttc39aos1, Trabd2b, Atpaf1, ENSMUSG00000028700, Nasp, Tesk2, Zswim5,
ENSMUSG00000086890, Best4-ps, Rps8, Gm26330, Snord55, Atp6v0b, St3gal3, Med8, Szt2, Cdc20, Mpl, 2610528J11Rik, Gm12864, Svbp, Ybx1, Gm37817, Foxj3, Frg2f1, Guca2b, Hivep3, Exo5, Gm12915, Dnali1, Snip1, Mrps15,
Eva1b, Mnmip1, Ago3, Smim12, Trim62, Azin2, Hdac1, Hcrtr1, Fabp3, ENSMUSG00000073752, Gm12962, Mecr, Srsf4, ENSMUSG00000102602, Gmeb1, ENSMUSG00000077323, Gm28872, Rcc1, Gm17300, Atp5if1, Gm12999, Dnajc8, Fgr, Kdf1, Nr0b2,
Rps6ka1, Extl1, Stmn1, ENSMUSG00000092812, Mtfr1l, Clic4, Rcan3, Il22ra1, Id3, Asap3, Zfp46, C1qa, Zbtb40, Rap1gap, Rap1gapos, Ece1, Hp1bp3, Sh2d5, Cda, Mul1, Pla2g2c, Ubxn10, Capzb, ENSMUSG00000103366, Arhgef19,
Gm13074, Fam131c, Clcnka, ENSMUSG00000086061, Clcnkb, Hspb7, Fblim1, Tmem82, Plekhm2, Casp9, Pdpn, Gm38074, Mfn2, 2510039O18Rik, Agtrap, Mad2l2, ENSMUSG00000086740, Lzic, Nmnat1, ENSMUSG00000086949, Pik3cd, Gm13065, ENSMUSG00000064798, ENSMUSG00000106221, H6pd,
Gpr157, ENSMUSG00000082140, Camta1, Zbtb48, Gm13096, ENSMUSG00000098385, A430005L14Rik, Lrrc47, Tprg1l, ENSMUSG00000084987, Tmem52, Slc35e2, Tmem240, 1500002C15Rik, Perm1, Cdk6, Gatad1, Sri, Dbf4, Slc25a40, Tmem243, Pclo, Gm9758, Gnai1, Gm43032,
Phtf2, Tmem60, Gsap, Fam185a, Ccdc146, Gm42509, Snhg26, ENSMUSG00000086769, Tmub1, Mir671, Rheb, Galntl5, Galnt11, 1700096K18Rik, Paxip1, Lmbr1, ENSMUSG00000097561, Mir1960, Selenoi, Cenpa, Mapre3, Slc5a6, Atraid, Gm9924, Zfp513,
ENSMUSG00000107036, Depdc5, Ctbp1, Fam53a, ENSMUSG00000097271, Slbp, ENSMUSG00000106834, Fgfr3, ENSMUSG00000106896, Letm1, Nsd2, Mxd4, Add1, Mir7036b, Gm42867, Nop14, Grk4, Dok7, Grpel1, 2210406O10Rik, Tada2b, Cfap184, Gm25767, Evc, Evc2,
Gm42858, Tmem128, Slc2a9, Rab28, Bod1l, Cpeb2, Gm7854, Prom1, ENSMUSG00000072962, Gm42966, Med28, Lcorl, ENSMUSG00000105459, Rbpj, ENSMUSG00000100911, ENSMUSG00000105251, Gm3716, ENSMUSG00000093029, Klf3, Tlr1, Fam114a1, Mir574, Rfc1, ENSMUSG00000107125, Limch1,
Gm43282, Kctd8, ENSMUSG00000093129, Commd8, Tec, Cwh43, Dcun1d4, Lrrc66, Lnx1, Chic2, Gm28865, ENSMUSG00000072852, Gm34648, Gm34728, Ugt2b38, Gm43368, Npffr2, Cox18, Afm, Cxcl5, Ppbp, Cxcl3, Mthfd2l, Btc, G3bp2,
Sdad1, Mir1961, Shroom3, Sowahb, Gm42604, Gm8048, ENSMUSG00000089809, Hnrnpd, Sec31a, Ptpn13, ENSMUSG00000088474, Hsd17b11, Gbp9, Gbp8, Gbp4, ENSMUSG00000084878, Zfp326, Tgfbr3, Fgfrl1, Fbrsl1, Gm42596, Pus1, Ulk1, Grk3, Dao,
Ung, Acacb, Kctd10, Ube3b, Tchp, Git2, 4930515G01Rik, Hnf1a, Acads, Mlec, Rnf10, Srsf9, ENSMUSG00000094377, ENSMUSG00000096243, Pxn, Bicdl1, Gm14508, Suds3, ENSMUSG00000086047, Pebp1, Wsb2, Fbxo21, ENSMUSG00000088085, Fbxw8, Gm43274,
Gm10390, Slc8b1, Rasal1, Gm15749, Oas1c, Oas1b, Gm42930, Acad12, Acad10, Brap, Gm43571, Cux2, Pptc7, Gm43361, Atp2a2, Orai1, ENSMUSG00000106555, Bcl7a, ENSMUSG00000087336, Gm37939, Abcb9, Ogfod2, ENSMUSG00000085433, Pitpnm2, Mphosph9,
Mtrfr, Kmt5a, Snrnp35, Rilpl1, Gm43034, Ddx55, Ncor2, Ubc, Gm43756, Ran, Chchd2, Tmem248, Gm6598, Gm43187, Gm15627, Rcc1l, B230377A18Rik, Mir7228, Eif4h, Limk1, Wbscr25, Baz1b, Nsun5, Tmem120a, Alkbh4,
Gm38082, Cux1, 4933404O12Rik, Cldn15, Trim56, ENSMUSG00000106237, Mospd3, ENSMUSG00000105408, ENSMUSG00000029720, Fbxo24, Lrch4, Agfg2, Zkscan1, Cops6, Lamtor4, ENSMUSG00000104668, Fam20c, Pdgfa, 6330403L08Rik, Cox19, Gpr146, C130050O18Rik, Micall2, Ints1, Mafk,
Grifin, Fbxl18, Rac1, Eif2ak1, ENSMUSG00000098039, Smurf1, Gm43625, Gm25091, Gm23202, Pomp, Gm15409, Uspl1, Mm2pr, Gm43332, Tex26, B3glct, Gm43598, N4bp2l2, Vps50, Slc25a13, Gm20619, Rpa3, Umad1, Gm45062, Gm8428,
Mdfic, Met, Cttnbp2, Aass, Gm20706, Wasl, Fscn3, Gcc1, Tnpo3, Cep41, Gm43800, Gm13844, Akr1b1, Akr1b10, Stra8, Mtpn, Tmem213, Zc3hav1, Luc7l2, Gm42962, Kdm7a, Gm49041, Agk, Trpv5, Cul1,
ENSMUSG00000052241, Zfp398, Atp6v0e2, 1700026J14Rik, Zfp775, ENSMUSG00000108117, ENSMUSG00000108145, Hoxa5, Hoxa6, Hoxa7, Hoxa10, Hoxa11, ENSMUSG00000086427, ENSMUSG00000098435, ENSMUSG00000098717, Gm15054, 9130019P16Rik, Wipf3, Plekha8, Nt5c3, Vmn1r4, Ppm1k, Vmn1r28, ENSMUSG00000085689, Eif2ak3,
Mrpl35, Usp39, ENSMUSG00000072999, Gm37736, Gm44475, Gm44202, Aup1, Htra2, Slc4a5, Gm44127, Spr-ps1, Sfxn5, Rab11fip5, Smyd5, Alms1, Nat8f5, Nat8f6, Nat8f4, Gmcl1, Gm44036, Anxa4, Rab7, ENSMUSG00000108010, Gm44207, Chchd6,
Txnrd3, Chst13, Uroc1, Hdac11, Slc6a6, ENSMUSG00000108784, Gm17797, ENSMUSG00000045095, AY512915, Eogt, Gm44065, Tmf1, ENSMUSG00000084547, Gm20696, Eif4e3, Shq1, Trnt1, ENSMUSG00000107458, Gm38167, Arl8b, Lmcd1, Il17rc, Efcab12, Plxnd1, Zfp422,
Gm44154, Tmem72, Cxcl12, Fxyd4, Dcp1b, Lrtm2, Atp6v1e1, Bcl2l13, Gm44260, Bid, Gm4651, Gm43934, Phc1, Necap1, ENSMUSG00000055818, Chd4, Mir7045, Iffo1, Mrpl51, Ncapd2, Tnfrsf1a, Plekhg6, 9330179D12Rik, Parp11, 4921513H07Rik,
ENSMUSG00000076327, Fkbp4, Gm10069, 2310001H17Rik, Clec12b, Tmem52b, Smim10l1, Gm17088, Mansc1, Fam234b, Wbp11, Arhgdib, St8sia1, ENSMUSG00000067344, ENSMUSG00000085414, ENSMUSG00000063171, Sinhcaf, ENSMUSG00000085355, Etfbkmt, Gm9567, Leng1, Tsen34, Mboat7, Ttyh1, Cdc42ep5,
Eps8l1, Gm15494, Gm44878, Ppp6r1, Il11, Ube2s, Zfp628, Zfp524, Gm44973, U2af2, Gm45133, Gm36371, Gm45069, Zfp667, Zfp28, Usp29, Zfp128, Ube2m, Crxos, Napa, Inafm1, Ccdc9, Zc3h4, Tmem160, Fkrp,
Ppp5c, ENSMUSG00000108807, ENSMUSG00000074355, Irf2bp1, Dmwd, Ppp1r13l, Polr1g, Nectin2, Bcam, Gm26600, Cadm4, Zfp428, Ethe1, Zfp575, Mir7048, ENSMUSG00000108523, Lipe, Dmac2, Cyp2s1, Gm46015, Cyp2t4, Mir3101, Rab4b, Snrpa, Actmap,
Prx, Gmfg, ENSMUSG00000108925, Pak4, Hnrnpl, ENSMUSG00000109307, Spint2, Zfp383, Syne4, E130208F15Rik, Prodh2, Atp4a, Fxyd1, Scn1b, Gm10640, Cebpg, ENSMUSG00000108333, Cebpa, Gm45091, Gm18254, Slc7a9, Nudt19, Uri1, Ccne1, Zfp939,
ENSMUSG00000046372, Gm28307, 2610021A01Rik, Cldnd2, Ctu1, ENSMUSG00000108783, Klk1b7-ps, Klk1b27, Klk1b22, Klk1b24, Klk1b5, 1700028J19Rik, Gm36864, 2410002F23Rik, Gm28496, 1700008O03Rik, Syt3, Kcnc3, ENSMUSG00000109491, Ptov1, ENSMUSG00000109198, Irf3, Bcl2l12, Nosip, Prrg2,
Snord35b, Mir150, ENSMUSG00000110279, Slc6a16, Lin7b, Kcna7, Dhdh, Hsd17b14, Sphk2, Rpl18, Kcnj11, Gtf2h1, Hps5, Svip, Tubgcp5, Gm44937, Ube3a, ENSMUSG00000093212, Snrpa1, ENSMUSG00000087834, Gm39027, Pgpep1l, Gm44888, Gm5342, Gm44946,
B130024G19Rik, Gm5335, Abhd2, ENSMUSG00000108460, Gm45170, Pex11a, Wdr93, ENSMUSG00000077059, Cib1, Gdpgp1, Man2a2, Gm44851, Blm, Sec11a, Zfp592, Gm44967, Platr32, 2900076A07Rik, Mesd, Gm49493, Tmem135, Gm44995, Fzd4, Prss23, Sytl2,
Tmem126b, Dlg2, 4930567K12Rik, Pcf11, Ddias, Prcp, ENSMUSG00000108628, Clns1a, Rsf1os2, Serpinh1, Rps3, Snord15a, Pgm2l1, Gm34821, P4ha3, Ucp3, ENSMUSG00000099137, Ucp2, Coa4, Mir3102, P2ry2, Xntrpc, Rnf121, Xndc1, Pgap2,
Stim1, Usp17lc, Rrp8, Ilk, Dennd2b, Tmem9b, 4930431P19Rik, Tmem41b, 1600010M07Rik, Wee1, ENSMUSG00000099803, B430319F04Rik, Mical2, Parva, Bmal1, Far1, Xylt1, Arl6ip1, Itpripl2, Vps35l, Acsm2, Gm39079, ENSMUSG00000109036, Cln3, Gm44854,
Pagr1b, ENSMUSG00000064429, Qprt, ENSMUSG00000000486, Dctpp1, Itgal, Zfp688, Zfp689, B130055M24Rik, Srcap, 1700008J07Rik, Phkg2, Gm28198, Gm45204, Stx4a, Itgax, Rusf1, Rgs10, Ate1, Gm44647, ENSMUSG00000109225, Abraxas2, Fgfr2, Ctbp2, Dhx32,
Fank1, Gm9358, ENSMUSG00000110115, Echs1, Mtg1, Or6b13, BC024386, Nlrp6, Sigirr, Ano9, Sct, Eps8l2, Rplp2, Mob2, Tspan32os, Kcnq1, Mir3105, Gm14376, Arhgef18, Pnpla6, Stxbp2, Cd209f, Map2k7, Gm49320, Timm44,
Zfp958, Shcbp1, Efnb2, ENSMUSG00000040467, ENSMUSG00000109432, 4833411C07Rik, ENSMUSG00000109291, Naxd, ENSMUSG00000109772, Mcf2l, Fbxo25, Kbtbd11, Mcph1, Defb1, Atp7b, Alg11, Smim19, Slc20a2, Ap3m2, ENSMUSG00000054822, Gpat4, ENSMUSG00000103925, Tcim, Tm2d2, Plekha2,
ENSMUSG00000110148, Mir8108, Rnf170, Hook3, Gm45692, Gm45251, Plpbp, Eif4ebp1, Gsr, Dctn6, Dlc1, Gm5345, Slc7a2, Mtus1, Asah1, Tlr3, Gm45542, Ufsp2, Snx25, Gm15634, Casp3, Primpol, Enpp6, Stox2, Rwdd4a,
Trappc11, Ing2, ENSMUSG00000074357, Cdkn2aip, E030037K01Rik, ENSMUSG00000064508, 1700061N14Rik, Dctd, 4930518J21Rik, Galnt7, Aadat, Cbr4, Gm22018, Sh2d4a, Lpl, Zfp930, Ndufa13, Tssk6, Yjefn3, Gatad2a, Tm6sf2, Tmem161a, Slc25a42, Lsm4, Mir7240,
ENSMUSG00000020887, Kcnn1, Haus8, Abhd8, Mrpl34, Nxnl1, Slc27a1, Jak3, Zfp617, Zfp961, Eps15l1, Gm45779, Tmem184c, Smarca5, Gab1, ENSMUSG00000109587, Gm4891, Tecr, Gm18001, Mir8111, Rfx1, Brme1, Cc2d1a, Nfix, Calr,
ENSMUSG00000087685, ENSMUSG00000003812, Junb, Lonp2, ENSMUSG00000082484, N4bp1, ENSMUSG00000098434, Gm5118, ENSMUSG00000055968, Mir7071, Nod2, Gm45640, Aktip, ENSMUSG00000110216, Bbs2, Mt2, Gm45774, ENSMUSG00000110524, Rspry1, Polr2c, Dok4, Ccdc102a, Adgrg1, Katnb1, Gm31036,
Cngb1, Gm7191, Pdp2, Ces2c, ENSMUSG00000089748, ENSMUSG00000110479, Tsnaxip1, Ranbp10, Psmb10, Pla2g15, ENSMUSG00000054069, Cdh1, Sntb2, Cyb5b, Cog4, Sf3b3, Exosc6, ENSMUSG00000076382, Fa2h, Wdr59, Ldhd, Wwox, Maf, Gm45733, ENSMUSG00000110494,
Osgin1, Atp2c2, Klhl36, Crispld2, 6430548M08Rik, Gse1, Clmb, Zc3h18, Piezo1, Aprt, Spata2l, ENSMUSG00000097637, Tubb3, Ccsap, Nup133, Gm45890, Taf5l, Galnt2, Kcnk1, ENSMUSG00000110498, Birc3, Arhgap42, Maml2, Cep57, Fam76b,
Gm47564, Smco4, Zfp266, Fbxl12, Icam4, Kri1, Tmed1, Spc24, Angptl8, 1810064F22Rik, Anln, Matcap2, Dpy19l1, Septin7, Zbtb44, St14, Arhgap32, Kirrel3, Stt3a, Gm26787, Ccdc15, Hspa8, Oaf, Gm26306, Mir7085,
Upk2, ENSMUSG00000060380, Gm47231, Ddx6, Treh, ENSMUSG00000110773, Ube4a, Mpzl2, Apoc3, Gm5617, Rbm7, Ttc12, Pts, Gm47077, Dixdc1, Mir34b, Gm6981, Zc3h12c, Hmg20a, Peak1, Gm47175, Mpi, Scamp2, Ulk3, Csk,
Pml, 4930461G14Rik, Bbs4, Rps11-ps1, Gramd2a, Myo9a, Senp8, Thsd4, Gm49334, Uaca, Tle3, ENSMUSG00000074256, Rplp1, ENSMUSG00000088743, ENSMUSG00000111232, Smad3, Gm36033, Lctl, Dis3l, Ciao2a, Herc1, Rps27l, Lactb, Ice2, Bnip2,
Gm28731, Fam81a, ENSMUSG00000094366, Tex9, ENSMUSG00000104273, Ccpg1, Pierce2, Gnb5, ENSMUSG00000111348, Leo1, Tmod3, Tinag, ENSMUSG00000098370, Gm23609, Cilk1, Gsta1, Gm10635, Senp6, Gm9531, Gm2109, Bckdhb, Gm36278, Ube3d, ENSMUSG00000095772, 9430037G07Rik,
ENSMUSG00000096191, 9330159M07Rik, Gm26611, Morf4l1, Paqr9, Tfdp2, ENSMUSG00000056418, Spsb4, Slc25a36, Clstn2, Gm28266, Slc35g2, Gm8661, Cdv3, Uba5, Acad11, Dnajc13, Gm37563, ENSMUSG00000086296, Twf2, Alas1, Gm33564, Poc1a, Abhd14b, Tex264,
Dcaf1, Cish, Gm17040, 6430571L13Rik, Slc38a3, Gm37850, Rnf123, Nicn1, Amt, 1700102P08Rik, Gm49209, Prkar2a, Ip6k2, Gm23034, Shisa5, Trex1, Cdc25a, Map4, Kif9, Klhl18, Mir8107, Ccdc12, Pth1r, Als2cl, Tmie,
Dclk3, Gm36251, Gm47875, ENSMUSG00000111532, Ubp1, 4930520O04Rik, Trim71, Gm9487, Azi2, Mir26a-1, Plcd1, Oxsr1, Scn5a, Csrnp1, ENSMUSG00000111639, Nktr, Zbtb47, ENSMUSG00000097820, Hhatl, Gask1a, Tmem42, Gm9856, Gm49323, Sacm1l, Slc6a20b,
Ddx3x, Maob, Rbm10, Akap17b, Pabir2, AW822252, Fhl1, Rbmx, Snord61, Cd99l2, Dusp9, Slc6a8, Tafazzin, Dnase1l1, ENSMUSG00000015290, F8, Fundc2, Gm14762, Amer1, Foxo4, Ogt, Phka1, Jpx, Gm14860, Ftx,
ENSMUSG00000099126, Abcb7, Nap1l3, Diaph2, Zmat1, ENSMUSG00000081761, Col4a5, Acsl4, Phf8, Gm15161, Gm15191, Iqsec2, Shroom2, Sat1, Eif1ax, Bclaf3, Cdkl5, Arhgap6, Gm15261
